# centrosome localization

Organism: Homo sapiens
Source: miEAA, miRPathDB GO Biological process mature

microRNAs (4):
hsa-miR-192-5p, hsa-miR-3660, hsa-miR-92a-3p, hsa-miR-21-5p
